retinitis pigmentosa 47
Homo sapiens, Rat Genome Database disease ontology annotations

A retinitis pigmentosa that has material basis in mutation in the SAG gene on chromosome 2q37.

Identifier: DOID:0110369
Synonyms: RP47
Parent terms: is a retinitis pigmentosa
Evidence codes: IAGP association of genotype and phenotype

Genes annotated directly (1):
- SAG (S-antigen visual arrestin): IAGP from OMIM; IAGP from ClinVar PMID:15234147
